Transcription factor: CC2D1A (coiled-coil and C2 domain containing 1A)
Species: Homo sapiens
Database: ChEA3 tissue library, liver
Content: genes co-expressed with the factor in samples of this tissue

Co-expressed genes (300):
HDAC10, E4F1, LZTR1, GAK, TMEM259, TMEM94, PTPN23, FOXP4, PRKCSH, FASTK, ATXN2L, GPS1, RHOT2, FBXL6, AP5Z1, SCAP, CAMSAP3, ACAP3, POLRMT, SLC38A10, SKIC2, BICRA, LRCH4, CXXC1, MEN1,
CAPN10, PPP1R12C, LEMD2, TSC2, CNOT3, SLC12A9, TOP3B, FAAP100, EME2, SUPT5H, BAG6, RGL3, LLGL2, ENTPD6, LRSAM1, ATP13A1, AP3D1, SCRIB, LMF2, ZNF768, MIB2, ANO8, ADCK5, TUBGCP6, CPSF1,
GGA1, CACTIN, UCKL1, CAPN15, INTS11, ZMIZ2, MOGS, PACS2, CLCN7, RP5-1187M17.10, ZNF335, PCNX3, MAPK8IP3, ATG4B, AMDHD2, SLC26A11, PCSK4, PLOD3, GGA3, CHERP, EPS8L2, KIFC2, CLPTM1, ZNF865, NECTIN2,
PGAP6, PHRF1, ABCC10, PTOV1, OGFR, EPN1, SH2B1, TYK2, INPP5E, MUS81, GRIPAP1, DGCR2, NR2F6, RNPEPL1, CRTC1, CSNK1D, SCAMP4, GLI4, GIGYF1, KMT5C, MAP3K10, RAB40C, DHX34, DVL1, RNF44,
DCAF15, HOOK2, ZFTRAF1, SPATA20, CLASRP, AXIN1, CLSTN3, TAOK2, NECAB3, PPIL2, MAN2B1, MBD1, U2AF2, SPOUT1, ARHGEF18, PPP1R37, BCAM, XAB2, MAP2K7, WIZ, MED16, FCSK, MED25, SMG5, TAF1C,
SAMD10, RBM10, DNM2, TELO2, DGKQ, TESK1, SLC29A2, BTBD2, SIX5, AKAP8L, CHKB-CPT1B, AKAP17A, MAU2, SACK1H, PIDD1, MED24, INTS1, DGAT1, CLN3, TRAF7, PCED1A, SCAF1, MAP3K11, TEPSIN, SCYL1,
SSH3, CEP170B, SGSM3, BRAT1, HIP1R, RPAP1, DVL3, SRRT, SNRNP70, TSNARE1, FBRSL1, PIAS4, EDC4, EGLN2, ZNF707, STRN4, SIN3B, TPCN1, DDRGK1, MROH1, APC2, YJU2B, SBF1, FZR1, REXO1,
ZNF598, DENND4B, MGRN1, ARHGEF16, CIC, SREBF2, NPLOC4, PPP6R1, FAM193B, ZNF512B, RP11-514P8.6, SETD1A, RAB11B, INO80E, IPO13, FAM50A, GSK3A, ZNF76, FHIP2B, NINL, NPEPL1, CTB-50L17.10, MUTYH, WASH2P, ATP6V0C,
HSF1, PHLDB3, MAP2K2, NOXA1, AJM1, RFNG, DAGLA, NRBP2, ZNF579, NCLN, MBD3, KLC2, C1orf159, PLA2G6, FBRS, PAK4, STX10, SIRT6, DUS1L, SGTA, BRF1, ZC3H3, TAFAZZIN, REPIN1, TJAP1,
ANO9, ANAPC2, RUSF1, RNF40, CCDC120, ZNF282, MOV10, FGFR4, GTPBP6, TBC1D10B, NSMF, DHX16, ZNF219, RAB11FIP3, ZNF513, PRKD2, FLYWCH1, TIGD5, SAFB2, SNAPC4, GBA2, IDUA, FASN, SPHK2, RTEL1-TNFRSF6B,
NFRKB, NDOR1, PLXNB1, TNPO2, KIF1C, CDK18, INPPL1, TMEM63B, UBA1, LRRC14, RTEL1, ZDHHC8, TECPR1, WDR55, LMTK3, TRABD, ZNF444, AGAP3, ABCB8, CORO1B, APBA3, PICK1, WASH6P, RECQL5, CSNK1G2,
COASY, RANBP3, PRPF40B, RAB11FIP4, PUF60, PNPLA6, SYMPK, SMPD4, SF3A2, TAF6, AKT2, PCYT2, SDF4, VPS16, DAZAP1, MVB12B, TBL3, LYPLA2, RFX1, CDC42BPG, TRAPPC14, ZBTB7B, SLC26A6, VARS2, PI4KAP2
